Disease: NEURODEVELOPMENTAL DISORDER WITH HYPOTONIA AND SEIZURES
Species: Rattus norvegicus
Database: Rat Genome Database disease ontology annotations
Description: This disease is an autosomal recessive disorder characterized by hypotonia apparent from early infancy, global developmental delay with severely impaired intellectual development, and early-onset seizures. Heterozygous mutation carriers show a milder neurocognitive disorder with learning disabilities, similar to chromosome 15q13.3 deletion syndrome.
Identifier: DOID:9008303
Synonyms: NEDHS; NEURODEVELOPMENTAL DISORDER WITH HYPOTONIA AND SEIZURES; OTUD7A-RELATED CONDITION
Parent terms: is a epilepsy; is a Neurodevelopmental Disorders; is a Muscle Hypotonia
Evidence codes: ISO sequence orthology

Genes annotated directly (1):
- Otud7a (OTU deubiquitinase 7A): ISO from OMIM; ISO from ClinVar PMID:25741868
